# diphthamide biosynthesis

Organism: Homo sapiens
Source: HumanCyc, ConsensusPathDB

Genes (2):
DPH5, DPH6
